# NONHSAG011425

Organism: Homo sapiens
Source: miEAA, NPInter mature

microRNAs (13):
- hsa-miR-204-3p
- hsa-miR-33a-3p
- hsa-miR-129-5p
- hsa-miR-21-3p
- hsa-miR-211-3p
- hsa-miR-133b
- hsa-miR-33b-3p
- hsa-miR-590-3p
- hsa-miR-330-3p
- hsa-miR-326
- hsa-miR-212-5p
- hsa-miR-423-5p
- hsa-miR-3184-3p
